Gene class: Epidermolysis bullosa
Species: Homo sapiens
Database: Human Protein Atlas

Genes (16):
- CD151 (CD151 molecule (Raph blood group))
- COL17A1 (collagen type XVII alpha 1 chain)
- COL7A1 (collagen type VII alpha 1 chain)
- DSP (desmoplakin)
- DST (dystonin)
- EXPH5 (exophilin 5)
- ITGA3 (integrin subunit alpha 3)
- ITGA6 (integrin subunit alpha 6)
- ITGB4 (integrin subunit beta 4)
- KLHL24 (kelch like family member 24)
- KRT14 (keratin 14)
- KRT5 (keratin 5)
- LAMA3 (laminin subunit alpha 3)
- LAMB3 (laminin subunit beta 3)
- LAMC2 (laminin subunit gamma 2)
- PLEC (plectin)
